microRNA: hsa-miR-1185-2-3p
Species: Homo sapiens
Database: DIANA-TarBase v9

Targets supported by HITS-CLIP (17):
- ARCN1 (archain 1 coat protein complex I subunit delta)
- ARF3 (ARF GTPase 3)
- ATP1B3 (ATPase Na+/K+ transporting subunit beta 3)
- CYP2U1 (cytochrome P450 family 2 subfamily U member 1)
- DIS3 (DIS3 exosome endoribonuclease and 3'-5' exoribonuclease)
- FBH1 (F-box DNA helicase 1)
- GP2 (glycoprotein 2)
- ITPRID2 (ITPR interacting domain containing 2)
- NIPSNAP2 (nipsnap homolog 2)
- PCSK1 (proprotein convertase subtilisin/kexin type 1)
- PHF8 (PHD finger protein 8)
- PIEZO1 (piezo type mechanosensitive ion channel component 1 (Er blood group))
- PJA2 (praja ring finger ubiquitin ligase 2)
- PPP1R9B (protein phosphatase 1 regulatory subunit 9B)
- RAP2C (RAP2C, member of RAS oncogene family)
- RLF (RLF zinc finger)
- ZNF746 (zinc finger protein 746)
